Organism: Mus musculus
Source: Rat Genome Database disease ontology annotations
Evidence codes: IAGP association of genotype and phenotype

Genes annotated directly (1):
- Is(In8B2-8B3.1;6C1)1Tshir (Insertion, Chr8 B2-B3.1 into Chr 6C1, Toshihiko Shiroishi 1): IAGP from MouseDO

Further genes annotated to more specific terms (101):
Nqo1, Hspd1, Ccdc141, Ihh, Sox11, Ercc3, Rcan1, Tac2, Alms1, Polr3b, Tuba1a, Sod1, Calca, Mmp9, Lhb, Nras, Stag2, Bnip1, Mir802, Mthfr, Brca1, Cxcl15, Gart, Nhlh2, Ercc2,
Prokr2, Rad21, Myl7, Klb, Actr1a, Kansl1, Il17rd, Pik3ca, Ctnna1, Brip1, Snap25, Sin3a, Wdr11, Igfbp3, Prdx6, Fbxw4, Chd7, Gnrhr, Timp1, Spry4, Arpc4, Nhej1, Ezh2, Napb, Lgr4,
Bbip1, Cdkn2a, Flcn, Mir99a, Brca2, Dcaf7, Foxa2, Gdi2, Dyrk1a, Mir155, Dbn1, Rai1, Slc19a1, Pou6f2, Srsf4, Plxna3, Gnrh1, Mthfd1, Kiss1r, Pnpla6, Fabp3, Jak1, Hs6st1, Tacr3, Sema3f,
Vip, Tjp2, Mir125b-2, S100b, Huwe1, Col11a2, Kcnj6, Zrsr2, Fgf8, Pcnt, Hnmt, Prok2, Rplp0, Lepr, Fgfr1, Reln, Gstm2, Gata1, Ntf3, Mirlet7c-1, Trp53, Mecp2, Ctss, Ctcf, Prdx2,
Nlgn3

Disease: chromosomal duplication syndrome
A chromosomal disease that has material basis in extra copies of a chromosomal region.
Identifier: DOID:0060429
Synonyms: chromosomal duplication; chromosomal duplications; chromosome duplication; chromosome duplications
Parent terms: is a chromosomal disease; is a syndrome; is a Chromosome Aberrations
Child terms with annotated genes: syndromic X-linked intellectual disability Lubs type (1); split hand-foot malformation 3 (1); autosomal dominant nonsyndromic deafness 51 (1); hereditary mixed polyposis syndrome 1 (3); syndactyly type 1 (2); chromosome Xp11.22 duplication syndrome (1); Klinefelter syndrome (30); Trisomy (62)
